# pre-mRNA binding

Organism: Bos taurus
Source: Gene Ontology annotations
Aspect: molecular function
Evidence codes: IBA biological aspect of ancestor; IEA electronic annotation; ISS sequence or structural similarity

Binding to a pre-messenger RNA (pre-mRNA), an intermediate molecule between DNA and protein that may contain introns and, at least in part, encodes one or more proteins. Introns are removed from pre-mRNA to form a mRNA molecule.

Genes annotated directly (5):
- SRSF6 (serine and arginine rich splicing factor 6): enables, IEA; ISS
- RBM4 (RNA binding motif protein 4): enables, ISS; IEA
- RBM22 (RNA binding motif protein 22): enables, IBA; IEA; ISS
- ARGLU1 (arginine and glutamate rich 1): enables, ISS; IEA
- ZC3H14 (zinc finger CCCH-type containing 14): enables, ISS

Genes annotated directly: enables, IEA (4):
PTBP1, SRSF2, HNRNPA1, DDX5

Further genes annotated to more specific terms (16):
- Bos taurus (cattle) U1 spliceosomal RNA (ENSBTAG00000044742.2)
- Bos taurus (cattle) U1 spliceosomal RNA (ENSBTAG00000045364.2)
- Bos taurus (cattle) U1 spliceosomal RNA (ENSBTAG00000064858.1)
- ELAVL4 (ELAV like RNA binding protein 4)
- EP300 (E1A binding protein p300)
- LOC112441915 (uncharacterized LOC112441915)
- LOC112442108 (uncharacterized LOC112442108)
- RBM20 (RNA binding motif protein 20)
- RNPC3 (RNA binding region (RNP1, RRM) containing 3)
- SF1 (splicing factor 1)
- SLBP (stem-loop histone mRNA binding protein)
- SLU7 (SLU7 homolog, splicing factor)
- SNRPC (small nuclear ribonucleoprotein polypeptide C)
- TARDBP (TAR DNA binding protein)
- U2AF1 (U2 small nuclear RNA auxiliary factor 1)
- U2AF1L4 (U2 small nuclear RNA auxiliary factor 1 like 4)

Identifier: GO:0036002
Parent terms: is a RNA binding
Child terms with annotated genes: pre-mRNA 5'-splice site binding (4); pre-mRNA 3'-splice site binding (3); pre-mRNA branch point binding (3); histone pre-mRNA stem-loop binding (1); pre-mRNA intronic binding (6)
